# von-Willerbrand-factor-A-domain-rich collagen trimer

Organism: Macaca mulatta
Source: Gene Ontology annotations
Aspect: cellular component
Evidence codes: IEA electronic annotation

A family of collagens containing multiple von Willebrand factor A (vWA) domains.

Genes annotated directly (1):
- COL6A3 (collagen type VI alpha 3 chain): part of, IEA

Further genes annotated to more specific terms (6):
COL28A1, COL6A1, COL6A2, COL6A5, COL6A6, LOC693357

Identifier: GO:0140158
Parent terms: is a collagen trimer
Child terms with annotated genes: collagen type VI trimer (6); collagen type XXVIII trimer (1)
